Organism: Homo sapiens
Source: TargetScanHuman 8.0
Method: default predictions from seed matches in 3' UTRs; a lower score predicts stronger repression

Cumulative weighted context++ score -0.4 or lower (26):
AL441883.1, AS3MT, CDKN2AIP, CFAP263, CNTFR, ENY2, EOMES, FOXJ3, GNG12, GON4L, GPM6A, HOXB3, KCNJ6, LYPD3, MARCHF9, MTCP1, NFE2L2, NNAT, PSMF1, RAP1B, RHO, SLC37A4, SLC44A5, TMEM260, VAT1L,
ZKSCAN8

Score from -0.4 to -0.2 (70):
GLG1, OSBPL10, ARIH1, DERL2, SRSF1, TAGAP, TRNP1, TEX261, CDCA7L, RNF150, ETF1, PLXDC2, DDTL, PLPPR5, RARG, RELA, LURAP1L, CYTH2, FAM217B, EN2, LCMT2, PSAP, KLHL18, ADGRL1, TRIM44,
RNF24, MRPS35, URGCP, RBM23, YWHAZ, GABRA3, DKK3, CFAP73, MAP3K3, MSL2, MOSMO, PRCC, E2F6, MAPK6, TNS3, HNRNPK, PER2, SFXN2, TEF, GPX3, GPR88, CFAP97, SSRP1, RP11-192H23.4, TRIM26,
STK4, TXNL1, GARRE1, WIPF2, BEGAIN, DRAM1, SPRY3, CASP2, YIPF3, GBX1, TMEM200B, EFNB3, AMIGO1, HS2ST1, TTC39A, GLP2R, ATPAF1, OTOF, NANOS1, POU6F2

Score weaker than -0.2, or not scored (144):
KCNH1, GSK3B, PDZD4, ANKRD52, DAP, GAPVD1, STRN, KLHL36, CPEB3, PLXND1, CEP57, SLC7A14, EYA3, IGF2BP1, NSD3, CABP7, SLC25A12, RPRD1A, ACHE, WSB2, SF3A1, IFFO2, C2orf72, OPHN1, GDPD5,
NUDT16L1, RER1, PITPNM3, PIANP, CNTN4, ZFHX3, SPINDOC, SMURF2, TFIP11, RBBP5, PTPRF, KDM5C, CALCOCO2, NLGN2, SYT11, RGS16, CSNK1G1, NRAS, PPP6C, VAMP2, ARHGEF39, ONECUT1, SHANK2, NCBP3, STK24,
RPL28, TLN2, LMAN2L, RIMS3, ATXN1, SLC31A1, KIAA1614, ITGB8, NOL7, DCUN1D5, LRRC14, PEX6, CPNE2, DSEL, SLC16A7, AP005482.1, CBX5, UBE2N, PIGV, PAFAH1B2, AVPR2, IQSEC2, KCND3, OTUB1, MDGA1,
CAMK1D, CYP26B1, CDC42SE1, KPNA4, SLC29A1, NAT10, ZFYVE26, CDH19, MTMR3, PPIE, DCAF10, ERO1A, DGCR6L, TMED7, G3BP1, PTPN4, SBNO1, RCVRN, ZC3H11A, TPRG1, CREB1, BSN, DCC, NOL4L, TEAD3,
FOXO3, KCNN3, DNMT3A, PRR15L, SLC68A1, HTRA2, SRGAP1, CRIM1, N4BP1, HNRNPC, VPS37A, SMARCC2, FMNL3, MUM1, BYSL, DOK7, FOXN3, MTSS1, AMER1, CHL1, LUZP1, CCDC6, SEMA7A, BCAM, AAK1,
BECN1, ALG9, ST20-AS1, UBE2T, CCNL2, DNAJA4, ABCB8, LDLRAD2, CBL, MMS19, AC005003.1, ENPEP, VPS33A, ZC3H10, PFKM, CD180, SZRD1, NXF1, SMUG1

microRNA family: miR-28-5p/708-5p (seed AGGAGCU)
Members: hsa-miR-28-5p AAGGAGCUCACAGUCUAUUGAG; hsa-miR-3139 UAGGAGCUCAACAGAUGCCUGUU; hsa-miR-708-5p AAGGAGCUUACAAUCUAGCUGGG
